Organism: Homo sapiens
Source: miEAA, NPInter mature

microRNAs (53):
hsa-miR-106a-3p hsa-miR-106b-3p hsa-miR-10a-3p hsa-miR-128-3p hsa-miR-146a-3p hsa-miR-146b-3p hsa-miR-17-3p hsa-miR-181a-2-3p hsa-miR-20a-3p hsa-miR-20b-3p hsa-miR-216a-3p hsa-miR-27a-3p hsa-miR-27b-3p hsa-miR-300 hsa-miR-302a-3p hsa-miR-302b-3p hsa-miR-302c-3p hsa-miR-302d-3p hsa-miR-302e hsa-miR-30a-3p hsa-miR-30b-3p hsa-miR-30c-1-3p hsa-miR-30d-3p hsa-miR-30e-3p hsa-miR-3145-3p
hsa-miR-335-3p hsa-miR-365a-3p hsa-miR-3681-3p hsa-miR-372-3p hsa-miR-373-3p hsa-miR-376a-3p hsa-miR-376b-3p hsa-miR-381-3p hsa-miR-4311 hsa-miR-4458 hsa-miR-4500 hsa-miR-489-3p hsa-miR-493-3p hsa-miR-519d-3p hsa-miR-520a-3p hsa-miR-520b-3p hsa-miR-520c-3p hsa-miR-520d-3p hsa-miR-520e-3p hsa-miR-526b-3p hsa-miR-544a hsa-miR-548b-3p hsa-miR-551b-3p hsa-miR-589-3p hsa-miR-590-3p
hsa-miR-607 hsa-miR-93-3p hsa-miR-98-5p

microRNA set: FZD3
